Organism: Homo sapiens
Source: Harmonizome dataset Pathway Commons Protein-Protein Interactions
Set type: interacting protein
Association: protein-protein associations from low-throughput or high-throughput protein-protein interaction data
Measurement: association by data aggregation

Genes (1251):
A2M, AAK1, AAMP, AARS1, ABAT, ABCE1, ABCF1, ACAA1, ACACA, ACAD9, ACADM, ACAT1, ACLY, ACO2, ACOX1, ACP1, ACSM3, ACTA2, ACTB, ACTBL2, ACTC1, ACTN1, ACTN4, ACTR2, ACTR3,
ADAMTSL4, AFDN, AGL, AGO1, AGO2, AGO3, AHCY, AHNAK, AHSA1, AIFM1, AIMP2, AK2, AKR7A2, ALB, ALDH18A1, ALDH1B1, ALDH2, ALDH3A2, ALDH9A1, ALDOA, ALDOC, ALYREF, AMPD1, ANAPC1, ANAPC10,
ANK2, ANKFY1, ANKHD1, ANKRD17, ANP32A, ANP32B, ANXA1, ANXA2, ANXA4, ANXA5, ANXA7, AP2A1, AP2M1, AP2S1, AP3D1, APEX1, APOBEC3B, APOE, APP, APRT, ARCN1, ARF1, ARF5, ARG1, ARHGAP1,
ARL2, ARPC3, ARPC4, ASNS, ATAD3A, ATG16L1, ATG3, ATG4A, ATG4B, ATG7, ATIC, ATP1A1, ATP1A2, ATP2A2, ATP5F1A, ATP5F1B, ATP5F1C, ATP5ME, ATP5MG, ATP5PO, ATP6V1A, ATP6V1G2, ATXN2L, AZGP1, BAD,
BAG4, BCAS2, BCKDHA, BCL2L2-PABPN1, BEND5, BLVRB, BOLA2, BRIX1, BUB3, BYSL, BZW1, C10orf90, C18orf32, C1QBP, C8orf33, CA4, CACYBP, CAD, CALML5, CALR, CAND1, CANX, CAPN1, CAPNS1, CAPRIN1,
CAPZA1, CAPZB, CARM1, CAT, CBL, CBR3, CBS, CBX3, CCAR1, CCT2, CCT3, CCT4, CCT5, CCT6A, CCT7, CCT8, CD2AP, CD320, CDC37, CDC5L, CDC73, CDK1, CDK2, CDK4, CDK5,
CDSN, CEP43, CFL1, CHCHD3, CHD4, CHMP2A, CHMP4B, CHTOP, CIRBP, CIZ1, CKAP4, CKB, CLIC1, CLINT1, CLPX, CLTA, CLTC, CLTCL1, CNBP, CNDP2, CNN3, CNOT1, COA6, COASY, COPA,
COPB1, COPG1, COPS5, CORO1C, COXFA4, CPAP, CPSF1, CPSF6, CPSF7, CRKL, CS, CSE1L, CSNK1A1, CSNK2A1, CSNK2A2, CSNK2B, CSTA, CSTB, CTPS1, CTSA, CTSD, CTSH, CTTN, CUL1, CUL2,
CUL3, CUL9, CYB5R4, CYCS, CYP2C8, CYP4Z2P, DAGLB, DAP3, DARS1, DARS2, DAZAP1, DBN1, DCD, DCPH1, DDB1, DDOST, DDX1, DDX17, DDX18, DDX20, DDX21, DDX24, DDX27, DDX39B, DDX3X,
DDX3Y, DDX4, DDX41, DDX42, DDX5, DDX6, DECR1, DENND3, DGAT2L7P, DHX15, DHX16, DHX29, DHX30, DHX36, DHX57, DHX8, DHX9, DIAPH1, DKC1, DLAT, DLD, DLST, DNAAF4, DNAJA1, DNAJA2,
DNAJA3, DNAJB1, DNAJB11, DNAJC10, DNAJC7, DNM1L, DNM2, DNMT1, DOCK7, DOK1, DOK7, DPF2, DRG1, DSC2, DSG1, DSG4, DSP, DTD1, DUT, DYNC1H1, DYNC1LI1, EBNA1BP2, ECH1, ECPAS, ECSIT,
EDC4, EEF1A1, EEF1A1P5, EEF1A2, EEF1B2, EEF1D, EEF1G, EEF2, EFTUD2, EIF2AK2, EIF2S1, EIF3A, EIF3C, EIF3D, EIF3E, EIF3I, EIF3K, EIF3L, EIF4A1, EIF4A3, EIF4E, EIF4G1, EIF4G2, EIF4G3, EIF4H,
EIF5A, EIF5A2, EIF6, ELAVL1, EMD, ENO1, ENO2, EPDR1, EPN1, EPPK1, EPRS1, EPS15, EPS15L1, ERH, ERLIN1, ESD, ESR1, ESYT1, ETF1, ETFA, EWSR1, EXOC6, EXOSC1, EXOSC10, EXOSC2,
EXOSC3, EXOSC4, EXOSC9, EZR, F7, F8, FAM91A1, FARSB, FASN, FAU, FBL, FERMT2, FERMT3, FIS1, FKBP1A, FKBP4, FLCN, FLG, FLG2, FLNA, FLNB, FLNC, FLOT1, FN1, FNIP1,
FOXK1, FOXK2, FSCN1, FTO, FTSJ3, FUBP1, FUBP3, FUS, FYCO1, G3BP1, G3BP2, G6PD, GABARAP, GABARAPL1, GABARAPL2, GALK1, GANAB, GAPDH, GAR1, GARS1, GART, GCN1, GFAP, GGH, GLA,
GLO1, GLRX3, GM2A, GMDS, GMPPA, GMPS, GNAI3, GNB1L, GNL3, GOLGA7, GOT1, GP1BB, GPC4, GPC6, GPI, GRB2, GRSF1, GRWD1, GSN, GSTK1, GSTP1, GTF2B, GTF2I, GTF3C3, GTF3C4,
GTPBP4, GUCY2F, GYG1, GYS1, H1-0, H1-10, H1-2, H1-4, H2AC4, H2AZ2, H2BC13, H2BC21, H3-4, H4C6, HACD3, HADHA, HADHB, HAT1, HAX1, HBA2, HBD, HBE1, HBG1, HBG2, HBZ,
HDAC1, HDHD5, HEATR1, HEBP2, HECW2, HERC2, HIP1, HIP1R, HK2, HLA-B, HMGA1, HMGB2, HNRNPA0, HNRNPA1, HNRNPA2B1, HNRNPA3, HNRNPAB, HNRNPC, HNRNPCL1, HNRNPD, HNRNPDL, HNRNPF, HNRNPH1, HNRNPH2, HNRNPH3,
HNRNPK, HNRNPL, HNRNPM, HNRNPR, HNRNPU, HNRNPUL1, HNRNPUL2, HP1BP3, HPRT1, HSD17B10, HSD17B4, HSDL2, HSP90AA1, HSP90AA2P, HSP90AB1, HSP90AB2P, HSP90B1, HSPA1B, HSPA1L, HSPA4, HSPA4L, HSPA5, HSPA6, HSPA7, HSPA8,
HSPA9, HSPB1, HSPD1, HSPE1, HSPH1, HUWE1, HYOU1, IARS1, IDH1, IDH2, IFIT5, IGF2BP1, IGF2BP2, IGF2BP3, IGF2R, IGHG1, IGHG2, IGHM, IGKV1-5, ILF2, ILF3, IMMT, IMPDH2, INPP4B, INPPL1,
IPO11, IPO5, IPO7, IQCB1, IQGAP1, IQGAP2, IQSEC1, IRGQ, IRS4, IST1, ITGA4, ITGA5, ITSN2, JUP, KARS1, KBTBD6, KCNH2, KEAP1, KHDRBS1, KHSRP, KIDINS220, KIF2C, KIF5B, KLHL12, KPNA2,
KPNB1, KRT1, KRT10, KRT13, KRT14, KRT16, KRT17, KRT18, KRT19, KRT2, KRT24, KRT27, KRT3, KRT31, KRT33B, KRT35, KRT4, KRT5, KRT6A, KRT6B, KRT6C, KRT71, KRT75, KRT76, KRT77,
KRT78, KRT8, KRT80, KRT82, KRT85, KRT9, KYAT3, KYNU, LANCL1, LARP1, LARS1, LDHA, LDHB, LETM2, LGALS1, LGALS3BP, LGALS7B, LGMN, LIN7A, LLGL1, LMNA, LMNB1, LONP1, LRPPRC, LRRC15,
LRRC47, LRRC59, LSM2, LSM3, LTV1, LUC7L2, LYAR, LYPLA1, LYPLA2, MACC1, MACF1, MACROD1, MACROH2A1, MAN1B1, MAP1A, MAP1B, MAP1LC3A, MAP1LC3B, MAP1S, MAP4, MAP7D1, MAPK1, MAPRE1, MARK2, MARS1,
MAST1, MAT2A, MATR3, MBNL1, MCCC2, MCM2, MCM3, MCM4, MCM5, MCM7, MDH2, MDN1, MED14, MEMO1, METTL1, MIF, MMP2, MOGS, MOV10, MPP2, MRPL19, MRPL43, MRPS11, MRPS14, MRPS22,
MRPS23, MRTO4, MSH6, MTAP, MTHFD1, MTHFD1L, MTPN, MTREX, MYBBP1A, MYCBP2, MYH10, MYH9, MYL6, MYO18A, MYO1B, NAA15, NAA38, NACA, NAP1L1, NAP1L4, NAPA, NBR1, NCBP1, NCOA5, NCOA7,
NDUFA2, NDUFS1, NDUFS3, NEDD4, NEDD8, NEK1, NEK9, NFKB1, NHERF1, NIF3L1, NIP7, NIPSNAP1, NIPSNAP2, NKRF, NLGN3, NME1, NME2, NOC3L, NOM1, NONO, NOP2, NOP56, NPEPPS, NPM1, NQO1,
NSDHL, NSMAF, NSUN2, NTPCR, NUCLEOLIN, NUDC, NUDT1, NUDT16L1, NUDT21, NUMA1, NUP155, NUP188, NUP210, NUP214, NUP88, NUP93, NXF1, OAT, OCIAD2, OPA1, OTUB1, OXSR1, P4HB, PABPC1, PABPC4,
PABPN1, PACS1, PAFAH1B3, PAICS, PAIP2, PARK7, PARP1, PCBD1, PCBP1, PCBP2, PCK2, PCM1, PCMT1, PCNA, PDCD10, PDCD6, PDCD6IP, PDGFRB, PDHA1, PDHB, PDIA3, PDIA4, PDIA6, PDXK, PEBP1,
PEF1, PES1, PFDN2, PFKL, PFKP, PFN1, PFN2, PGAM2, PGAM5, PGK1, PGM2, PHB1, PHB2, PHF5A, PHGDH, PI4KA, PICALM, PIK3R2, PIN1, PIP, PKLR, PKM, PKP1, PLCB3, PLEC,
PLOD1, PLOD3, PLRG1, PLS3, PMVK, PNP, POF1B, POFUT2, POLR1A, POLR2A, POLR2B, POLR2E, PPA1, PPIA, PPID, PPIH, PPIL1, PPP1CA, PPP1CB, PPP1CC, PPP2CA, PPP2R1A, PPP2R1B, PPP2R2A, PPP2R2B,
PPP2R2D, PPP2R5D, PPP2R5E, PPP3CB, PPT1, PRDX1, PRDX3, PRDX4, PRDX5, PRDX6, PRH2, PRKAA1, PRKAG1, PRKAR2A, PRKCI, PRKCZ, PRKDC, PRMT1, PRMT5, PRPF19, PRPF3, PRPF38B, PRPF39, PRPF6, PRPF8,
PRPH, PRRC2C, PRXL2A, PSEN1, PSIP1, PSMA1, PSMA4, PSMA5, PSMA6, PSMA7, PSMB1, PSMB2, PSMB5, PSMC1, PSMC3, PSMC4, PSMC5, PSMC6, PSMD11, PSMD12, PSMD13, PSMD2, PSMD3, PSMD6, PSMD9,
PSME3, PSPC1, PTBP1, PTGES3, PTPN11, PTPN23, PUF60, PUM1, PURA, PUS1, PWP1, PYCR1, PYGB, PYGL, QARS, QKI, QPCT, RAB10, RAB11A, RAB11FIP5, RAB15, RAB18, RAB1A, RAB33B, RAB35,
RAB39A, RAB3GAP2, RAB7A, RAC1, RAC2, RACK1, RAD52, RAE1, RALA, RAN, RANBP1, RANBP2, RANBP6, RAP1A, RAP1B, RAP2B, RAP2C, RARS1, RASSF1, RASSF5, RAVER1, RBBP4, RBBP6, RBM12B, RBM14,
RBM15, RBM15B, RBM22, RBM28, RBM3, RBM34, RBM39, RBM4, RBM4B, RBMX, RBMXL2, RCBTB1, RCC1, RCC2, RCN2, RDX, RFC1, RFC2, RFC4, RFC5, RIF1, RNF32, RNMT, RNPS1, RO60,
ROCK2, RPA1, RPA3, RPF2, RPL10, RPL10A, RPL10L, RPL11, RPL12, RPL13, RPL13A, RPL14, RPL15, RPL17, RPL18, RPL18A, RPL19, RPL21, RPL22, RPL23, RPL23A, RPL24, RPL26, RPL26L1, RPL27,
RPL28, RPL3, RPL30, RPL31, RPL32, RPL34, RPL35, RPL35A, RPL36, RPL37A, RPL38, RPL4, RPL5, RPL6, RPL7, RPL7A, RPL7L1, RPL8, RPLP0, RPLP1, RPLP2, RPN1, RPS10, RPS11, RPS13,
RPS14, RPS15A, RPS16, RPS17, RPS18, RPS19, RPS2, RPS20, RPS21, RPS23, RPS24, RPS25, RPS26, RPS27, RPS28, RPS3, RPS3A, RPS4X, RPS5, RPS6, RPS7, RPS8, RPS9, RPSA, RPTN,
RRP1, RRS1, RSL1D1, RTCB, RTRAF, RUVBL1, RUVBL2, S100A11, S100A16, S100A7, S100A8, S100A9, SAFB, SAFB2, SAMHD1, SAR1B, SARNP, SARS1, SART3, SAT1, SCAP, SCRIB, SDCBP, SDHA, SDHB,
SEC13, SEC22B, SEC23A, SEC23B, SEC23IP, SEC24A, SEC24B, SEC24C, SEC31A, SEC61A1, SEPTIN7, SERBP1, SERPINA12, SERPINB13, SERPINB2, SERPINB3, SERPINB4, SERPINH1, SET, SF1, SF3A1, SF3B1, SF3B3, SF3B4, SFN,
SFPQ, SGSH, SHMT1, SHMT2, SIN3A, SLC16A1, SLC25A13, SLC25A3, SLC25A5, SLC25A6, SLC2A1, SLC3A2, SLIRP, SLK, SMARCA4, SMARCA5, SMARCB1, SMARCC1, SMARCC2, SMC1A, SMCHD1, SND1, SNRNP200, SNRNP27, SNRNP70,
SNRPA, SNRPB, SNRPC, SNRPD1, SNRPD2, SNRPD3, SNRPE, SNRPF, SNRPG, SNX3, SOD1, SPAG17, SPATA7, SPTAN1, SPTBN1, SQSTM1, SRI, SRM, SRP14, SRP9, SRPX, SRRM2, SRRT, SRSF1, SRSF10,
SRSF11, SRSF2, SRSF3, SRSF4, SRSF5, SRSF6, SRSF7, SRSF9, SSB, SSBP1, SSR4, SSRP1, STAT5B, STBD1, STIP1, STK3, STK4, STMN1, STOM, STON2, STRAP, STRBP, STRN, STRN3, SUMO2,
SUMO4, SUPT16H, SYK, SYNCRIP, SYNE1, TAF15, TAGLN2, TARDBP, TARS1, TBC1D15, TBC1D2B, TCERG1, TCP1, TECR, TEFM, TENM3, TEX10, TF, TFAM, TFG, TGM1, TGM3, THOC6, TIA1, TIAL1,
TIMM44, TIMM50, TIPRL, TKT, TMC1, TMED10, TMEM160, TMEM9, TMPO, TMX1, TNPO1, TNPO2, TNRC6B, TOMM34, TOP1, TOP2A, TPI1, TPM1, TPR, TRA2A, TRADD, TRAP1, TRIM21, TRIM25, TRIM28,
TRIM41, TRIM45, TSLIG3A, TSLIG3B, TSR1, TSR2, TTBK2, TTC9C, TTLL12, TTN, TUBA1A, TUBA1B, TUBA1C, TUBA3C, TUBA4A, TUBB, TUBB1, TUBB2A, TUBB3, TUBB4B, TUBB6, TUFM, TUT4, TXN, TYMS,
U2AF1, U2AF2, U2SURP, UBA3, UBA5, UBA52, UBAP2L, UBC, UBE2H, UBE2L3, UBE2M, UBE2NL, UBL5, UBR4, UCHL5, UCK2, UGDH, UNC80, UPF1, URM1, USP9X, UTP18, UTY, VAMP8, VAPA,
VARS1, VASP, VCAM1, VCL, VCP, VDAC1, VDAC2, VIM, VPS35, VPS45, VPS54, VSIG8, VTA1, VTN, WBP2, WDFY3, WDR1, WDR11, WDR36, WDR45B, WDR48, WDR5, WDR62, WDR77, XPNPEP3,
XPO1, XPO5, XRCC5, XRCC6, XRN2, YAE1, YARS1, YBX1, YBX3, YES1, YLPM1, YTHDC2, YTHDF2, YWHAB, YWHAE, YWHAQ, YWHAZ, ZC3H4, ZC3HAV1L, ZCCHC8, ZNF207, ZNF326, ZNF510, ZNF638, ZNFX1,
ZYX

Set: PRDX2
peroxiredoxin 2. This gene encodes a member of the peroxiredoxin family of antioxidant enzymes, which reduce hydrogen peroxide and alkyl hydroperoxides. The encoded protein plays an antioxidant protective role in cells, and it may contribute to the antiviral activity of CD8(+) T-cells. The crystal structure of this protein has been resolved to 2.7 angstroms. This protein prevents hemolytic anemia from oxidative stress by stabilizing hemoglobin, thus making this gene a therapeutic target for patients with hemolytic anemia. This protein may have a proliferative effect and play a role in cancer development or progression. Related pseudogenes have been identified on chromosomes 5, 6, 10 and 13. [provided by RefSeq, Mar 2013] (NCBI Entrez Gene Database, 7001)
Link: http://www.ncbi.nlm.nih.gov/gene/7001
